Organism: Homo sapiens
Source: miEAA, NPInter mature

microRNAs (1):
- hsa-miR-491-3p

microRNA set: NONHSAG021409
